Relations of Homo sapiens KIF20A in curated interaction databases, through Pathway Commons (part 2 of 2)

KIF20A interacts with MYBBP1A (BioGRID) [PMID 31586073]; MYC (BIND/BioGRID) [PMID 12808131, 29467282, 36424410]; MYH10 (BioGRID) [PMID 31586073]; MYH11 (BioGRID) [PMID 31586073]; MYH14 (BioGRID) [PMID 31586073]; MYH9 (BioGRID) [PMID 31586073]; MYL12B (BioGRID) [PMID 31586073]; MYL6 (BioGRID) [PMID 31586073]; MYL6B (BioGRID) [PMID 31586073]; MYL9 (BioGRID) [PMID 31586073]; MYO18A (BioGRID) [PMID 31586073]; MYO1A (BioGRID) [PMID 31586073]; MYO1B (BioGRID) [PMID 31586073]; MYO1C (BioGRID) [PMID 31586073]; MYO1D (BioGRID) [PMID 31586073]; MYO1E (BioGRID) [PMID 31586073]; MYO1F (BioGRID) [PMID 31586073, 33961781]; MYO3B (BioGRID) [PMID 31586073]; MYO6 (BioGRID) [PMID 31586073]; N4BP3 (BioGRID) [PMID 31586073]; NADK2 (BioGRID) [PMID 31586073]; NANOS3 (BioGRID) [PMID 31586073]; NAP1L1 (BioGRID) [PMID 31586073]; NAP1L4 (BioGRID) [PMID 31586073]; NAT10 (BioGRID) [PMID 31586073].
KIF20A interacts with NAV2 (BioGRID) [PMID 31586073]; NAV3 (BioGRID) [PMID 31586073]; NCBP1 (BioGRID) [PMID 31586073]; NCL (BioGRID) [PMID 31586073]; NDOR1 (BioGRID) [PMID 33961781]; NDUFA9 (BioGRID) [PMID 31586073]; NDUFB10 (BioGRID) [PMID 31586073]; NDUFS3 (BioGRID) [PMID 31586073]; NDUFS7 (BioGRID) [PMID 31586073]; NEBL (BioGRID) [PMID 31586073]; NEFL (BioGRID) [PMID 31586073]; NEFM (BioGRID) [PMID 31586073]; NES (BioGRID) [PMID 31586073]; NEURL4 (IntAct/BioGRID) [PMID 26496610]; NF2 (BioGRID) [PMID 31586073]; NHP2 (BioGRID) [PMID 31586073]; NIFK (BioGRID) [PMID 31586073]; NIP7 (BioGRID) [PMID 31586073]; NLN (BioGRID) [PMID 31586073]; NOC3L (BioGRID) [PMID 31586073]; NOL6 (BioGRID) [PMID 31586073]; NOLC1 (BioGRID) [PMID 31586073]; NONO (BioGRID) [PMID 31586073]; NOP2 (BioGRID) [PMID 31586073]; NOP56 (BioGRID) [PMID 31586073].
KIF20A interacts with NOP58 (BioGRID) [PMID 31586073]; NPM1 (BioGRID) [PMID 31586073]; NRIP1 (BioGRID) [PMID 31586073]; NSD3 (BioGRID) [PMID 31586073]; NSUN2 (BioGRID) [PMID 31586073]; NUCKS1 (BioGRID) [PMID 35271311]; NUFIP2 (BioGRID) [PMID 31586073]; NUMA1 (IntAct/BioGRID) [PMID 26496610, 31586073]; NUP133 (BioGRID) [PMID 31586073]; NUP155 (BioGRID) [PMID 31586073]; NUP205 (BioGRID) [PMID 31586073]; NUP210L (BioGRID) [PMID 31586073]; NUP37 (BioGRID) [PMID 31586073]; NUP98 (BioGRID) [PMID 31586073]; NUSAP1 (BioGRID) [PMID 31586073]; NVL (BioGRID) [PMID 31586073]; OOEP (BioGRID) [PMID 31586073]; OTOA (BioGRID) [PMID 31586073]; P2RY11 (BioGRID) [PMID 31586073]; P4HA1 (BioGRID) [PMID 31586073]; P4HA2 (BioGRID) [PMID 31586073]; P4HB (BioGRID) [PMID 31586073]; PABPC1 (BioGRID) [PMID 31586073]; PABPC1L (BioGRID) [PMID 31586073]; PABPC1L2A (BioGRID) [PMID 31586073].
KIF20A interacts with PABPC1L2B (BioGRID) [PMID 31586073]; PABPC3 (BioGRID) [PMID 31586073]; PABPC4 (BioGRID) [PMID 31586073]; PABPC5 (BioGRID) [PMID 31586073]; PACSIN3 (BioGRID) [PMID 31586073]; PAN2 (BioGRID) [PMID 31586073]; PAN3 (BioGRID) [PMID 31586073]; PARD3 (BioGRID) [PMID 31586073]; PARP1 (BioGRID) [PMID 35013556]; PAX3 (BioGRID) [PMID 31586073]; PAXBP1 (BioGRID) [PMID 31586073]; PCBP1 (BioGRID) [PMID 31586073]; PCBP3 (BioGRID) [PMID 31586073]; PCLO (BioGRID) [PMID 31586073]; PCM1 (IntAct/BioGRID) [PMID 26638075]; PCMT1 (BioGRID) [PMID 31586073]; PCNX2 (BioGRID) [PMID 31586073]; PDCD6 (BioGRID) [PMID 31586073]; PDHA1 (BioGRID) [PMID 31586073]; PDS5B (BioGRID) [PMID 31586073]; PDZD8 (BioGRID) [PMID 31586073]; PELP1 (BioGRID) [PMID 31586073]; PGAM5 (BioGRID) [PMID 31586073]; PGM2 (BioGRID) [PMID 31586073]; PHB1 (BioGRID) [PMID 31586073].
KIF20A interacts with PHB2 (BioGRID) [PMID 31586073]; PHGDH (IntAct/BioGRID) [PMID 26496610, 31586073]; PHKA2 (BioGRID) [PMID 31586073]; PHKG2 (BioGRID) [PMID 31586073]; PHLDB2 (BioGRID) [PMID 31586073]; PHLPP1 (BioGRID) [PMID 33397691]; PICALM (BioGRID) [PMID 31586073]; PIEZO2 (BioGRID) [PMID 31586073]; PIGB (BioGRID) [PMID 31586073]; PIGK (BioGRID) [PMID 31586073]; PIK3C2A (BioGRID) [PMID 31586073]; PIK3CG (BioGRID) [PMID 31586073]; PIP5K1B (BioGRID) [PMID 31586073]; PIWIL2 (BioGRID) [PMID 31586073]; PKHD1 (BioGRID) [PMID 31586073]; PKM (BioGRID) [PMID 31586073]; PKN3 (IntAct/BioGRID) [PMID 26496610]; PKP2 (BioGRID) [PMID 31586073]; PKP3 (BioGRID) [PMID 31586073]; PKP4 (BioGRID) [PMID 31586073]; PLCD1 (BioGRID) [PMID 31586073]; PLCG2 (BioGRID) [PMID 31586073]; PLEC (BioGRID) [PMID 31586073]; PLEKHA4 (BioGRID) [PMID 31091453]; PLEKHM2 (BioGRID) [PMID 31586073].
KIF20A interacts with PML (BioGRID) [PMID 31586073]; PNN (BioGRID) [PMID 31586073]; PNPLA5 (BioGRID) [PMID 31586073]; POLH (BioGRID) [PMID 31586073]; POLR1B (BioGRID) [PMID 31586073]; POLR1C (BioGRID) [PMID 31586073]; POLR1G (BioGRID) [PMID 34079125]; POLRMT (BioGRID) [PMID 31586073]; POP1 (BioGRID) [PMID 31586073]; POTEE (BioGRID) [PMID 31586073]; POTEJ (BioGRID) [PMID 31586073]; POTEKP (BioGRID) [PMID 31586073]; PPAN (BioGRID) [PMID 31586073]; PPFIBP1 (BioGRID) [PMID 31586073]; PPHLN1 (BioGRID) [PMID 31586073]; PPIA (BioGRID) [PMID 31586073]; PPIB (BioGRID) [PMID 31586073]; PPIP5K1 (BioGRID) [PMID 31586073]; PPL (BioGRID) [PMID 31586073]; PPOX (BioGRID) [PMID 31586073]; PPP1CA (BioGRID) [PMID 31586073]; PPP1CB (BioGRID) [PMID 31586073]; PPP1CC (BioGRID) [PMID 31586073]; PPP1R12A (BioGRID) [PMID 31586073]; PPP1R12C (BioGRID) [PMID 31586073].
KIF20A interacts with PPP1R13L (BioGRID) [PMID 31586073]; PPP1R18 (BioGRID) [PMID 31586073]; PPP1R9A (BioGRID) [PMID 31586073]; PPP1R9B (BioGRID) [PMID 31586073]; PRC1 (BioGRID) [PMID 31586073]; PRDX1 (BioGRID) [PMID 31586073]; PRDX4 (BioGRID) [PMID 31586073]; PRKDC (BioGRID) [PMID 31586073]; PRNP (BioGRID) [PMID 36543142]; PRPF19 (BioGRID) [PMID 31586073]; PRPF38A (BioGRID) [PMID 31586073]; PRPF4 (BioGRID) [PMID 31586073]; PRPF40A (BioGRID) [PMID 31586073]; PRPF6 (BioGRID) [PMID 31586073]; PRPF8 (BioGRID) [PMID 31586073]; PRPH (BioGRID) [PMID 31586073]; PRRC2A (BioGRID) [PMID 31586073]; PRRC2B (BioGRID) [PMID 31586073]; PRSS2 (BioGRID) [PMID 31586073]; PRSS56 (BioGRID) [PMID 31586073]; PSIP1 (BioGRID) [PMID 31586073]; PSMA5 (BioGRID) [PMID 34831298]; PTBP1 (BioGRID) [PMID 31586073]; PTBP2 (BioGRID) [PMID 31586073]; PTBP3 (BioGRID) [PMID 31586073].
KIF20A interacts with PTPN23 (IntAct/BioGRID) [PMID 26496610]; PUF60 (BioGRID) [PMID 31586073]; PUM3 (BioGRID) [PMID 31586073]; PWP2 (BioGRID) [PMID 31586073]; QPCTL (BioGRID) [PMID 31586073]; RAB10 (BioGRID) [PMID 31586073]; RAB12 (BioGRID) [PMID 31586073]; RAB14 (BioGRID) [PMID 31586073]; RAB6A (IntAct/BioGRID/HPRD) [PMID 9438855, 11071909, 16473624, 20360068]; RAB6B (BioGRID/HPRD) [PMID 10893188]; RABEP1 (BioGRID) [PMID 33961781]; RABGAP1L (BioGRID) [PMID 31586073]; RACGAP1 (BioGRID) [PMID 31586073]; RACK1 (BioGRID) [PMID 31586073]; RAF1 (BioGRID) [PMID 31586073]; RAI14 (BioGRID) [PMID 31586073]; RALGAPA1 (BioGRID) [PMID 31586073]; RALGAPA2 (BioGRID) [PMID 31586073]; RALY (BioGRID) [PMID 31586073]; RALYL (BioGRID) [PMID 31586073]; RANBP2 (BioGRID) [PMID 31586073]; RARA (BioGRID) [PMID 31586073]; RASL12 (BioGRID) [PMID 31586073]; RAVER1 (BioGRID) [PMID 31586073]; RBBP4 (BioGRID) [PMID 31586073].
KIF20A interacts with RBBP6 (BioGRID) [PMID 31586073]; RBBP7 (BioGRID) [PMID 31586073]; RBFOX2 (BioGRID) [PMID 31586073, 34133714]; RBFOX3 (BioGRID) [PMID 31586073]; RBM12B (BioGRID) [PMID 31586073]; RBM14 (BioGRID) [PMID 31586073]; RBM17 (BioGRID) [PMID 31586073]; RBM19 (BioGRID) [PMID 31586073]; RBM23 (BioGRID) [PMID 31586073]; RBM25 (BioGRID) [PMID 31586073]; RBM4 (BioGRID) [PMID 31586073]; RBM4B (BioGRID) [PMID 31586073]; RBMX (BioGRID) [PMID 31586073]; RBMXL1 (BioGRID) [PMID 31586073]; RBMXL2 (BioGRID) [PMID 31586073]; REEP5 (BioGRID) [PMID 31586073]; RET (BioGRID) [PMID 26638075]; RGPD3 (BioGRID) [PMID 31586073]; RGPD4 (BioGRID) [PMID 31586073]; RGPD8 (BioGRID) [PMID 31586073]; RGS12 (BioGRID) [PMID 31586073]; RHOB (BioGRID) [PMID 34079125]; RHOT2 (BioGRID) [PMID 31586073]; RNF180 (BioGRID) [PMID 31586073]; RNF181 (BioGRID) [PMID 31586073].
KIF20A interacts with RNF2 (BioGRID) [PMID 24457600]; RNPS1 (BioGRID) [PMID 31586073]; ROGDI (BioGRID) [PMID 31586073]; RORA (BioGRID) [PMID 31586073]; RPL10 (BioGRID) [PMID 31586073]; RPL10A (BioGRID) [PMID 31586073]; RPL10L (BioGRID) [PMID 31586073]; RPL11 (BioGRID) [PMID 31586073]; RPL12 (BioGRID) [PMID 31586073]; RPL13 (BioGRID) [PMID 31586073]; RPL13A (BioGRID) [PMID 31586073]; RPL14 (BioGRID) [PMID 31586073]; RPL15 (BioGRID) [PMID 31586073]; RPL17 (BioGRID) [PMID 31586073]; RPL18 (BioGRID) [PMID 31586073]; RPL18A (BioGRID) [PMID 31586073]; RPL19 (BioGRID) [PMID 31586073]; RPL21 (BioGRID) [PMID 31586073]; RPL22 (BioGRID) [PMID 31586073]; RPL23 (BioGRID) [PMID 31586073]; RPL23A (BioGRID) [PMID 31586073]; RPL24 (BioGRID) [PMID 31586073]; RPL26 (BioGRID) [PMID 31586073]; RPL26L1 (BioGRID) [PMID 31586073]; RPL27A (BioGRID) [PMID 31586073].
KIF20A interacts with RPL28 (BioGRID) [PMID 31586073]; RPL3 (BioGRID) [PMID 31586073]; RPL31 (BioGRID) [PMID 31586073]; RPL32 (BioGRID) [PMID 31586073]; RPL34 (BioGRID) [PMID 31586073]; RPL35 (BioGRID) [PMID 31586073]; RPL35A (BioGRID) [PMID 31586073]; RPL36 (BioGRID) [PMID 31586073]; RPL36A (BioGRID) [PMID 31586073]; RPL36AL (BioGRID) [PMID 31586073]; RPL37 (BioGRID) [PMID 31586073]; RPL37A (BioGRID) [PMID 31586073]; RPL38 (BioGRID) [PMID 31586073]; RPL3L (BioGRID) [PMID 31586073]; RPL4 (BioGRID) [PMID 31586073]; RPL5 (BioGRID) [PMID 31586073]; RPL6 (BioGRID) [PMID 31586073]; RPL7 (BioGRID) [PMID 31586073]; RPL7L1 (BioGRID) [PMID 31586073]; RPL8 (BioGRID) [PMID 31586073]; RPL9 (BioGRID) [PMID 31586073]; RPL9P7 (BioGRID) [PMID 31586073]; RPL9P8 (BioGRID) [PMID 31586073]; RPLP0 (BioGRID) [PMID 31586073]; RPLP1 (BioGRID) [PMID 31586073].
KIF20A interacts with RPLP2 (BioGRID) [PMID 31586073]; RPS10 (BioGRID) [PMID 31586073]; RPS10P5 (BioGRID) [PMID 31586073]; RPS11 (BioGRID) [PMID 31586073]; RPS12 (BioGRID) [PMID 31586073]; RPS13 (BioGRID) [PMID 31586073]; RPS14 (BioGRID) [PMID 31586073]; RPS15 (BioGRID) [PMID 31586073]; RPS15A (BioGRID) [PMID 31586073]; RPS16 (BioGRID) [PMID 31586073]; RPS17 (BioGRID) [PMID 31586073]; RPS18 (BioGRID) [PMID 31586073]; RPS19 (BioGRID) [PMID 31586073]; RPS2 (BioGRID) [PMID 31586073]; RPS20 (BioGRID) [PMID 31586073]; RPS23 (BioGRID) [PMID 31586073]; RPS24 (BioGRID) [PMID 31586073]; RPS26 (BioGRID) [PMID 31586073]; RPS26P11 (BioGRID) [PMID 31586073]; RPS27 (BioGRID) [PMID 31586073]; RPS27L (BioGRID) [PMID 31586073]; RPS28 (BioGRID) [PMID 31586073]; RPS29 (BioGRID) [PMID 31586073]; RPS3 (BioGRID) [PMID 31586073]; RPS3A (BioGRID) [PMID 31586073].
KIF20A interacts with RPS4X (BioGRID) [PMID 31586073]; RPS4Y1 (BioGRID) [PMID 31586073]; RPS4Y2 (BioGRID) [PMID 31586073]; RPS5 (BioGRID) [PMID 31586073]; RPS6 (BioGRID) [PMID 31586073]; RPS8 (BioGRID) [PMID 31586073]; RPS9 (BioGRID) [PMID 31586073]; RPSA (BioGRID) [PMID 31586073]; RRP9 (BioGRID) [PMID 31586073]; RRS1 (BioGRID) [PMID 31586073]; RSL1D1 (BioGRID) [PMID 31586073]; RTCB (BioGRID) [PMID 31586073]; RTN4RL2 (BioGRID) [PMID 31586073]; RUVBL1 (BioGRID) [PMID 31586073]; RUVBL2 (BioGRID) [PMID 31586073]; RWDD3 (BioGRID) [PMID 31586073]; RYBP (BioGRID) [PMID 34133714]; S100A10 (BioGRID) [PMID 31586073]; S100A2 (BioGRID) [PMID 33961781]; S100A7L2 (BioGRID) [PMID 33961781]; SAFB (BioGRID) [PMID 31586073]; SAFB2 (BioGRID) [PMID 31586073]; SAMD9L (BioGRID) [PMID 31586073]; SAMM50 (BioGRID) [PMID 31586073]; SAP130 (IntAct/BioGRID) [PMID 26496610].
KIF20A interacts with SART1 (BioGRID) [PMID 31586073]; SCIN (BioGRID) [PMID 31586073]; SDHAF1 (BioGRID) [PMID 31586073]; SEC13 (BioGRID) [PMID 31586073]; SEC16A (BioGRID) [PMID 31586073]; SEC24B (BioGRID) [PMID 31586073]; SEC31B (BioGRID) [PMID 31586073]; SEH1L (BioGRID) [PMID 31586073]; SEL1L (BioGRID) [PMID 31586073]; SEPTIN10 (BioGRID) [PMID 34079125]; SERBP1 (BioGRID) [PMID 31586073]; SETX (BioGRID) [PMID 31586073]; SF1 (BioGRID) [PMID 31586073]; SF3A3 (BioGRID) [PMID 31586073]; SF3B1 (BioGRID) [PMID 31586073]; SF3B2 (BioGRID) [PMID 31586073]; SF3B3 (BioGRID) [PMID 31586073]; SF3B4 (BioGRID) [PMID 31586073]; SFPQ (BioGRID) [PMID 31586073]; SFSWAP (BioGRID) [PMID 31586073]; SH3BP5L (BioGRID) [PMID 31586073]; SHC1 (BioGRID) [PMID 31586073]; SHMT2 (BioGRID) [PMID 31586073]; SHROOM3 (BioGRID) [PMID 31586073]; SIK1 (BioGRID) [PMID 31586073].
KIF20A interacts with SIPA1 (BioGRID) [PMID 31586073]; SIRT6 (BioGRID) [PMID 34244565]; SLC16A8 (BioGRID) [PMID 31586073]; SLC2A12 (BioGRID) [PMID 31586073]; SMARCA1 (BioGRID) [PMID 31586073]; SMARCA2 (BioGRID) [PMID 31586073]; SMARCA4 (BioGRID) [PMID 31586073]; SMARCA5 (BioGRID) [PMID 31586073]; SMARCB1 (BioGRID) [PMID 31586073]; SMARCC2 (BioGRID) [PMID 31586073]; SMG6 (BioGRID) [PMID 31586073]; SMTN (BioGRID) [PMID 31586073]; SMU1 (BioGRID) [PMID 31586073]; SNAPC4 (BioGRID) [PMID 31586073]; SNCB (BioGRID) [PMID 31586073]; SNRNP200 (BioGRID) [PMID 31586073]; SNRNP40 (BioGRID) [PMID 31586073]; SNRNP70 (BioGRID) [PMID 31586073]; SNRPB (BioGRID) [PMID 31586073]; SNRPB2 (BioGRID) [PMID 31586073]; SNRPD1 (BioGRID) [PMID 31586073]; SNRPD3 (BioGRID) [PMID 31586073]; SNRPE (BioGRID) [PMID 31586073]; SON (BioGRID) [PMID 31586073]; SPAG9 (BioGRID) [PMID 31586073].
KIF20A interacts with SPECC1 (BioGRID) [PMID 31586073]; SPECC1L (BioGRID) [PMID 31586073]; SPRYD4 (BioGRID) [PMID 31586073]; SPTAN1 (BioGRID) [PMID 31586073]; SPTB (BioGRID) [PMID 31586073]; SPTBN1 (BioGRID) [PMID 31586073]; SPTBN2 (BioGRID) [PMID 31586073]; SPTBN4 (BioGRID) [PMID 31586073]; SQOR (BioGRID) [PMID 31586073]; SQSTM1 (BioGRID) [PMID 31586073]; SRP14 (BioGRID) [PMID 31586073]; SRRM1 (BioGRID) [PMID 31586073]; SRRM2 (BioGRID) [PMID 31586073]; SRSF1 (BioGRID) [PMID 31586073]; SRSF10 (BioGRID) [PMID 31586073]; SRSF12 (BioGRID) [PMID 31586073]; SRSF2 (BioGRID) [PMID 31586073]; SRSF3 (BioGRID) [PMID 31586073]; SRSF5 (BioGRID) [PMID 31586073]; SRSF6 (BioGRID) [PMID 31586073]; SRSF7 (BioGRID) [PMID 31586073]; SRSF8 (BioGRID) [PMID 31586073]; SRSF9 (BioGRID) [PMID 31586073]; SSBP1 (BioGRID) [PMID 31586073]; SSH2 (BioGRID) [PMID 31586073].
KIF20A interacts with SSR3 (BioGRID) [PMID 31586073]; SSRP1 (BioGRID) [PMID 31586073]; STAB1 (BioGRID) [PMID 31586073]; STAG3 (BioGRID) [PMID 31586073]; STAU1 (BioGRID) [PMID 36232890]; STK25 (IntAct/BioGRID) [PMID 26186194, 28514442, 33961781]; STOM (BioGRID) [PMID 31586073]; STOML2 (BioGRID) [PMID 31586073]; STX17 (BioGRID) [PMID 31586073]; STX1B (BioGRID) [PMID 31586073]; SUGP2 (BioGRID) [PMID 31586073]; SUPT16H (BioGRID) [PMID 31586073]; SUPT6H (BioGRID) [PMID 31586073]; SVIL (BioGRID) [PMID 31586073]; SYNCRIP (BioGRID) [PMID 31586073]; SYNE1 (BioGRID) [PMID 31586073]; SYNE2 (BioGRID) [PMID 31586073]; SYNPO (BioGRID) [PMID 31586073]; TAF1 (BIND) [PMID 12808131]; TAF15 (BioGRID) [PMID 31586073]; TARDBP (BioGRID) [PMID 31586073]; TBC1D8B (BioGRID) [PMID 31586073]; TBKBP1 (BioGRID) [PMID 31586073]; TBL3 (BioGRID) [PMID 31586073]; TBR1 (BioGRID) [PMID 31586073].
KIF20A interacts with TCEANC (BioGRID) [PMID 31586073]; TEKT2 (BioGRID) [PMID 31586073]; TENT5B (BioGRID) [PMID 31586073]; TET3 (BioGRID) [PMID 31586073]; TFAM (BioGRID) [PMID 31586073]; TFIP11 (BioGRID) [PMID 34133714]; THAP1 (BioGRID) [PMID 31586073]; THOC2 (BioGRID) [PMID 31586073]; THRAP3 (BioGRID) [PMID 31586073]; TIPARP (BioGRID) [PMID 35439318]; TJP1 (BioGRID) [PMID 31586073]; TJP2 (BioGRID) [PMID 31586073]; TLR6 (BioGRID) [PMID 31586073]; TMEM254 (BioGRID) [PMID 31586073]; TMEM33 (BioGRID) [PMID 31586073]; TMOD2 (BioGRID) [PMID 31586073]; TMOD3 (BioGRID) [PMID 31586073]; TMPO (BioGRID) [PMID 31586073]; TMPRSS13 (BioGRID) [PMID 31586073]; TNIP2 (BioGRID) [PMID 27609421]; TNKS (IntAct/BioGRID) [PMID 26496610]; TNNC2 (BioGRID) [PMID 31586073, 33961781]; TNRC6A (BioGRID) [PMID 31586073]; TNRC6B (BioGRID) [PMID 31586073]; TOMM40 (BioGRID) [PMID 31586073].
KIF20A interacts with TOMM7 (BioGRID) [PMID 31586073]; TOP1 (BioGRID) [PMID 31586073]; TOP1MT (BioGRID) [PMID 31586073]; TOP2A (BioGRID) [PMID 31586073]; TOP2B (BioGRID) [PMID 31586073]; TP53 (BioGRID) [PMID 32807901]; TPM2 (BioGRID) [PMID 31586073]; TPM3 (BioGRID) [PMID 31586073]; TPM4 (BioGRID) [PMID 31586073]; TPX2 (BioGRID) [PMID 31586073]; TRA2B (BioGRID) [PMID 31586073]; TRIM27 (BioGRID) [PMID 31586073]; TRIM29 (BioGRID) [PMID 31586073]; TRIM32 (BioGRID) [PMID 31586073]; TRIM37 (BioGRID) [PMID 31586073]; TRIM4 (BioGRID) [PMID 31586073]; TRIM5 (BioGRID) [PMID 31586073]; TRIM54 (BioGRID) [PMID 31586073]; TRIM67 (BioGRID) [PMID 36215168]; TRIM7 (BioGRID) [PMID 31586073]; TRIM75 (BioGRID) [PMID 31586073]; TRIP11 (BioGRID) [PMID 31586073]; TRIP13 (BioGRID) [PMID 31586073]; TRPV5 (BioGRID) [PMID 31586073]; TRRAP (BioGRID) [PMID 31586073].
KIF20A interacts with TSPAN10 (BioGRID) [PMID 31586073]; TSPYL1 (IntAct/BioGRID) [PMID 26496610]; TUBGCP2 (BioGRID) [PMID 31586073]; TUFM (BioGRID) [PMID 31586073]; TWF1 (BioGRID) [PMID 31586073]; TXNRD3 (BioGRID) [PMID 31586073]; U2AF2 (BioGRID) [PMID 31586073]; UACA (BioGRID) [PMID 31586073]; UAP1L1 (BioGRID) [PMID 31586073]; UBAP2L (BioGRID) [PMID 31586073]; UBASH3B (BioGRID) [PMID 26766443]; UBR5 (BioGRID) [PMID 31586073]; UCHL1 (BioGRID) [PMID 31586073]; URB1 (BioGRID) [PMID 31586073]; USP4 (BioGRID) [PMID 31586073]; USP54 (BioGRID) [PMID 31586073]; USP9Y (BioGRID) [PMID 31586073]; UTP4 (BioGRID) [PMID 31586073]; UTRN (BioGRID) [PMID 31586073]; VAT1 (BioGRID) [PMID 31586073]; VCP (IntAct/BioGRID) [PMID 26496610]; VDAC1 (BioGRID) [PMID 31586073]; VDAC2 (BioGRID) [PMID 31586073]; VDAC3 (BioGRID) [PMID 31586073]; VIM (BioGRID) [PMID 31586073].
KIF20A interacts with VIRMA (BioGRID) [PMID 29507755]; VPS36 (BioGRID) [PMID 31586073]; VSIG8 (BioGRID) [PMID 31586073]; VTN (BioGRID) [PMID 31586073]; VWA8 (BioGRID) [PMID 31586073]; WDR1 (BioGRID) [PMID 31586073]; WDR13 (BioGRID) [PMID 31586073]; WDR3 (BioGRID) [PMID 31586073]; WDR33 (BioGRID) [PMID 31586073]; WDR36 (BioGRID) [PMID 31586073]; WDR43 (BioGRID) [PMID 31586073]; WDR6 (BioGRID) [PMID 31586073]; WDR75 (BioGRID) [PMID 31586073]; WEE2-AS1 (BioGRID) [PMID 36168628]; XPNPEP3 (BioGRID) [PMID 31586073]; XPO1 (BioGRID) [PMID 26673895]; XRCC5 (BioGRID) [PMID 31586073]; XRCC6 (BioGRID) [PMID 31586073]; XRN1 (BioGRID) [PMID 31586073]; XRN2 (BioGRID) [PMID 31586073]; YARS1 (BioGRID) [PMID 31586073]; YBX1 (BioGRID) [PMID 31586073]; YBX3 (BioGRID) [PMID 31586073]; YES1 (BioGRID) [PMID 31586073]; YLPM1 (BioGRID) [PMID 31586073].
KIF20A interacts with YME1L1 (BioGRID) [PMID 31586073]; ZBTB18 (IntAct) [PMID 35800763]; ZBTB38 (BioGRID) [PMID 29490077]; ZC3H18 (BioGRID) [PMID 31586073]; ZC3HAV1 (BioGRID) [PMID 31586073]; ZEB2 (BioGRID) [PMID 31586073]; ZFAT (BioGRID) [PMID 31586073]; ZNF106 (BioGRID) [PMID 31586073]; ZNF281 (BioGRID) [PMID 31586073]; ZNF318 (BioGRID) [PMID 31586073]; ZNF320 (BioGRID) [PMID 31586073]; ZNF330 (BioGRID) [PMID 34079125]; ZNF384 (BioGRID) [PMID 31586073]; ZNF408 (BioGRID) [PMID 31586073]; ZNF438 (BioGRID) [PMID 31586073]; ZNF462 (BioGRID) [PMID 31586073]; ZNF638 (BioGRID) [PMID 31586073]; ZNRD2 (IntAct/BioGRID) [PMID 26496610]; ZRANB2 (IntAct/BioGRID) [PMID 21988832]; ZSCAN2 (BioGRID) [PMID 31586073].